Disease: autoimmune hepatitis
Species: Mus musculus
Database: Alliance of Genome Resources disease annotations
Description: An autoimmune disease of gastrointestinal tract that results in inflammation located in liver caused by the body's immune system attacking the liver cells.
Identifier: DOID:2048
Synonyms: autoimmune chronic active hepatitis; autoimmune chronic hepatitides; Autoimmune Chronic Hepatitis; autoimmune hepatitides; autoimmune hepatitis with centrilobular necrosis
Parent terms: is a autoimmune disease of gastrointestinal tract; is a Chronic Hepatitis
Evidence codes: IEA electronic annotation

Associated genes (30):
- Adipoq (adiponectin, C1Q and collagen domain containing): marker via orthology, IEA based on ADIPOQ (Hsa)
- Ctla4 (cytotoxic T-lymphocyte-associated protein 4): implicated via orthology, IEA based on CTLA4 (Hsa)
- Cyp2d10 (cytochrome P450, family 2, subfamily d, polypeptide 10): implicated via orthology, IEA based on CYP2D6 (Hsa)
- Cyp2d11 (cytochrome P450, family 2, subfamily d, polypeptide 11): implicated via orthology, IEA based on CYP2D6 (Hsa)
- Cyp2d12 (cytochrome P450, family 2, subfamily d, polypeptide 12): implicated via orthology, IEA based on CYP2D6 (Hsa)
- Cyp2d22 (cytochrome P450, family 2, subfamily d, polypeptide 22): implicated via orthology, IEA based on CYP2D6 (Hsa)
- Cyp2d26 (cytochrome P450, family 2, subfamily d, polypeptide 26): implicated via orthology, IEA based on CYP2D6 (Hsa)
- Cyp2d34 (cytochrome P450, family 2, subfamily d, polypeptide 34): implicated via orthology, IEA based on CYP2D6 (Hsa)
- Cyp2d40 (cytochrome P450, family 2, subfamily d, polypeptide 40): implicated via orthology, IEA based on CYP2D6 (Hsa)
- Cyp2d9 (cytochrome P450, family 2, subfamily d, polypeptide 9): implicated via orthology, IEA based on CYP2D6 (Hsa)
- Dnase1 (deoxyribonuclease I): marker via orthology, IEA based on DNASE1 (Hsa)
- F2 (coagulation factor II): marker via orthology, IEA based on F2 (Hsa) | implicated via orthology, IEA based on F2 (Hsa)
- Fas (Fas cell surface death receptor): marker via orthology, IEA based on FAS (Hsa)
- H2-Ab1 (histocompatibility 2, class II antigen A, beta 1): implicated via orthology, IEA based on HLA-DQB1 (Hsa)
- H2-Eb1 (histocompatibility 2, class II antigen E beta): implicated via orthology, IEA based on HLA-DRB1 (Hsa)
- H2-Eb2 (histocompatibility 2, class II antigen E beta2): implicated via orthology, IEA based on HLA-DRB1 (Hsa)
- Hras (Hras proto-oncogene, GTPase): implicated via orthology, IEA based on HRAS (Hsa)
- Il2 (interleukin 2): marker via orthology, IEA based on IL2 (Hsa)
- Il21 (interleukin 21): marker via orthology, IEA based on IL21 (Hsa)
- Il4 (interleukin 4): marker via orthology, IEA based on IL4 (Hsa) | implicated via orthology, IEA based on IL4 (Hsa)
- Kir3dl1 (killer cell immunoglobulin-like receptor, three domains, long cytoplasmic tail, 1): implicated via orthology, IEA based on KIR2DL2 (Hsa)
- Kir3dl2 (killer cell immunoglobulin-like receptor, three domains, long cytoplasmic tail, 2): implicated via orthology, IEA based on KIR2DL2 (Hsa)
- Mir155 (microRNA 155): marker via orthology, IEA based on MIR155 (Hsa)
- Pdcd1 (programmed cell death 1): implicated via orthology, IEA based on PDCD1 (Hsa)
- Pdia3 (protein disulfide isomerase associated 3): implicated via orthology, IEA based on PDIA3 (Hsa), Pdia3 (Rno)
- Stat4 (signal transducer and activator of transcription 4): implicated via orthology, IEA based on STAT4 (Hsa)
- Tnf (tumor necrosis factor): marker via orthology, IEA based on TNF (Hsa)
- Vdr (vitamin D (1,25-dihydroxyvitamin D3) receptor): implicated via orthology, IEA based on VDR (Hsa)
- Vegfa (vascular endothelial growth factor A): marker via orthology, IEA based on VEGFA (Hsa)
- Zfhx3 (zinc finger homeobox 3): marker via orthology, IEA based on ZFHX3 (Hsa)
